# Birt-Hogg-Dube syndrome

Organism: Rattus norvegicus
Source: Rat Genome Database disease ontology annotations
Evidence codes: ISO sequence orthology; ISS sequence or structural similarity

A skin disease that is characterized by hair follicle hamartomas, kidney tumors, and spontaneous pneumothorax, has material basis in heterozygous mutation in the gene encoding folliculin (FLCN) on chromosome 17p11.

Genes annotated directly (3):
- Flcn (folliculin): ISO from OMIM; ISO from CTD PMID:12204536; ISO from ClinVar PMID:12204536; 2 more
- Pkd2 (polycystin 2, transient receptor potential cation channel): ISO from ClinVar PMID:25741868
- Prdm10 (PR/SET domain 10): ISO from OMIM

Identifier: DOID:0050676
Synonyms: BHD; Birt-Hogg-Dubé syndrome; fibrofolliculomas with trichodiscomas and acrochordons; Hornstein-Birt-Hogg-Dubé syndrome; Hornstein-Knickenberg syndrome; renal cystadenocarcinoma and nodular dermatofibrosis
Parent terms: is a autosomal dominant disease; is a skin disease; is a Hereditary Neoplastic Syndromes
